amidase activity
Xenopus tropicalis, Gene Ontology annotations

Catalysis of the reaction: a monocarboxylic acid amide + H2O = a monocarboxylate + NH4+.

Identifier: GO:0004040
Synonyms: acetamidase activity
Parent terms: is a hydrolase activity, acting on carbon-nitrogen (but not peptide) bonds, in linear amides
Child terms with annotated genes: asparaginase activity (3)
Aspect: molecular function
Evidence codes: IBA biological aspect of ancestor

Genes annotated directly (3):
- faah.3 (fatty acid amide hydrolase, gene 3): enables, IBA
- faah (fatty acid amide hydrolase, gene 1): enables, IBA
- faah.2 (fatty acid amide hydrolase, gene 2): enables, IBA

Further genes annotated to more specific terms (3):
- aspg (asparaginase)
- asrgl1 (asparaginase like 1)
- LOC100486129 (isoaspartyl peptidase/L-asparaginase)
